interleukin-1-mediated signaling pathway
Rattus norvegicus, Gene Ontology annotations

The series of molecular signals initiated by interleukin-1 binding to its receptor on the surface of a target cell, and ending with the regulation of a downstream cellular process, e.g. transcription.

Identifier: GO:0070498
Synonyms: IL-1-mediated signaling pathway; interleukin-1-mediated signalling pathway
Parent terms: is a cytokine-mediated signaling pathway; part of cellular response to interleukin-1
Aspect: biological process
Evidence codes: IBA biological aspect of ancestor; IEA electronic annotation; IMP mutant phenotype; ISO sequence orthology

Genes annotated directly (5):
- Irak2 (interleukin-1 receptor-associated kinase 2): involved in, IBA; IEA; ISO
- Traf6 (TNF receptor associated factor 6): involved in, IMP PMID:20967881; IEA; ISO
- Irak1 (interleukin-1 receptor-associated kinase 1): acts upstream of or within, ISO | involved in, IBA; ISO
- Irak3 (interleukin-1 receptor-associated kinase 3): acts upstream of or within, ISO | involved in, IBA; IEA; ISO
- Il1r1 (interleukin 1 receptor type 1): involved in, IMP PMID:20967881; IBA; IEA; ISO

Genes annotated directly: involved in, IEA; ISO (8):
- Tollip (toll interacting protein)
- Irak4 (interleukin-1 receptor-associated kinase 4)
- Rps6ka4 (ribosomal protein S6 kinase A4)
- Plcb1 (phospholipase C beta 1)
- Tnip2 (TNFAIP3 interacting protein 2)
- Myd88 (MYD88, innate immune signal transduction adaptor)
- Map3k7 (mitogen activated protein kinase kinase kinase 7)
- Rps6ka5 (ribosomal protein S6 kinase A5)

Genes annotated directly: involved in, ISO (9):
Egr1, Ikbkb, Il1b, Il1rap, Mapk3, Mir146a, Nfkbia, Rela, St18

Shown not to apply (2):
- Irak1 : involved in, ISO
- Tirap (TIR domain containing adaptor protein): involved in, ISO
